Organism: Homo sapiens
Source: Enrichr library Rummagene kinases
Set type: gene sets mined from supplementary tables of open-access papers
Resource: https://rummagene.com/

Genes (29):
- LZTR1 (leucine zipper like post translational regulator 1)
- KDM5C (lysine demethylase 5C)
- JUN (Jun proto-oncogene, AP-1 transcription factor subunit)
- MAP3K13 (mitogen-activated protein kinase kinase kinase 13)
- KIT (KIT proto-oncogene, receptor tyrosine kinase)
- MAP2K4 (mitogen-activated protein kinase kinase 4)
- MCL1 (MCL1 apoptosis regulator, BCL2 family member)
- KDM6A (lysine demethylase 6A)
- MAP2K2 (mitogen-activated protein kinase kinase 2)
- KRAS (KRas proto-oncogene, GTPase)
- JAK1 (Janus kinase 1)
- IKZF1 (IKAROS family zinc finger 1)
- LRP1 (LDL receptor related protein 1)
- INPP4B (inositol polyphosphate-4-phosphatase type II B)
- JAK3 (Janus kinase 3)
- MAP2K1 (mitogen-activated protein kinase kinase 1)
- LMO1 (LIM domain only 1)
- IL7R (interleukin 7 receptor)
- KMT2A (lysine methyltransferase 2A)
- KMT2D (lysine methyltransferase 2D)
- KEAP1 (kelch like ECH associated protein 1)
- ITK (IL2 inducible T cell kinase)
- MAP3K1 (mitogen-activated protein kinase kinase kinase 1)
- LRP1B (LDL receptor related protein 1B)
- MDM2 (MDM2 proto-oncogene)
- JAK2 (Janus kinase 2)
- KMT2C (lysine methyltransferase 2C)
- KDR (kinase insert domain receptor)
- KDM5A (lysine demethylase 5A)

Gene set: PMC6912064-CAM4-8-7669-s002.docx-0-IGF1R IGF1R
Study: PMC6912064
